negative regulation of protein localization to centrosome
Bos taurus, Gene Ontology annotations

Any process that stops, prevents or reduces the frequency, rate or extent of protein localization to centrosome.

Identifier: GO:1904780
Synonyms: down regulation of protein localisation to centrosome; down regulation of protein localization to centrosome; down-regulation of protein localisation to centrosome; down-regulation of protein localization to centrosome; downregulation of protein localisation to centrosome; downregulation of protein localization to centrosome
Parent terms: is a negative regulation of protein localization; is a regulation of protein localization to centrosome
Regulates: negatively regulates protein localization to centrosome
Aspect: biological process
Evidence codes: IEA electronic annotation

Genes annotated directly (3):
- GSK3B (glycogen synthase kinase 3 beta): involved in, IEA
- NSFL1C (NSFL1 cofactor): involved in, IEA
- UBXN2B (UBX domain protein 2B): involved in, IEA
